GO term: negative regulation of dendritic spine development
Species: Canis lupus familiaris
Database: Gene Ontology annotations
Description: Any process that decreases the rate, frequency, or extent of dendritic spine development, the process whose specific outcome is the progression of the dendritic spine over time, from its formation to the mature structure.
Identifier: GO:0061000
Parent terms: is a negative regulation of developmental process; is a regulation of dendritic spine development
Regulates: negatively regulates dendritic spine development
Child terms with annotated genes: negative regulation of dendritic spine morphogenesis (2)
Aspect: biological process
Evidence codes: IEA electronic annotation

Genes annotated directly (1):
- PTPRS (protein tyrosine phosphatase receptor type S): involved in, IEA

Further genes annotated to more specific terms (2):
NLGN1 NGEF
